TXNDC2 (Homo sapiens): relations recorded in curated interaction databases

TXNDC2 interacts with AGPAT1 (HPRD) [PMID 15174051]; APOA1 (IntAct/BioGRID/HPRD) [PMID 15174051]; APOC1 (HPRD) [PMID 15174051]; APOC3 (HPRD) [PMID 15174051]; AURKB (BioGRID) [PMID 33961781]; C1QA (HPRD) [PMID 15174051]; C1QC (HPRD) [PMID 15174051]; CLU (HPRD) [PMID 15174051]; CNMD (HPRD) [PMID 15174051]; CP (HPRD) [PMID 15174051]; CTSL (HPRD) [PMID 15174051]; DDIT3 (IntAct/BioGRID) [PMID 32296183]; DNTT (HPRD) [PMID 15174051]; FAM83C (HPRD) [PMID 15174051]; FGA (HPRD) [PMID 15174051]; FN1 (HPRD) [PMID 15174051]; H2AZ1 (BioGRID) [PMID 33961781]; IGKC (HPRD) [PMID 15174051]; KRT1 (HPRD) [PMID 15174051]; KRT16 (HPRD) [PMID 15174051]; KRT9 (HPRD) [PMID 15174051]; LMO7 (BioGRID) [PMID 33961781]; MACF1 (HPRD) [PMID 15174051]; MOCOS (HPRD) [PMID 15174051]; NLRP1 (HPRD) [PMID 15174051].
TXNDC2 interacts with PDE4B (HPRD) [PMID 15174051]; PIBF1 (BioGRID) [PMID 33961781]; POLR3G (HPRD) [PMID 15174051]; PPM1J (BioGRID) [PMID 33961781]; PTPN5 (HPRD) [PMID 15174051]; QDPR (HPRD) [PMID 15174051]; RABEPK (HPRD) [PMID 15174051]; S100A2 (BioGRID) [PMID 33961781]; SAFB2 (HPRD) [PMID 15174051]; SERTAD3 (HPRD) [PMID 15174051]; SETX (HPRD) [PMID 15174051]; SLC25A15 (BioGRID) [PMID 33961781]; SLC25A31 (BioGRID) [PMID 33961781]; SSRP1 (BioGRID) [PMID 33961781]; SUPT16H (BioGRID) [PMID 33961781]; TNS3 (HPRD) [PMID 15174051]; TREH (HPRD) [PMID 15174051]; TRMT2A (BioGRID) [PMID 33961781]; TTR (HPRD) [PMID 15174051]; VPS53 (BioGRID) [PMID 33961781]; VPS54 (BioGRID) [PMID 33961781]; ZBTB33 (HPRD) [PMID 15174051].